Organism: Homo sapiens
Source: Harmonizome dataset WikiPathways Pathways 2014
Set type: pathway

Genes (100):
AKT1 AKT2 AKT3 ARAF ARHGEF7 BCAR1 BRAF CAPN1 CAPN10 CAPN11 CAPN2 CAPN3 CAPN5 CAPN6 CAPN7 CAPN9 CAPNS1 CAV1 CAV2 CAV3 CDC42 CRK CSK DOCK1 FYN
GIT2 GRB2 HRAS ILK ITGA1 ITGA10 ITGA11 ITGA2 ITGA2B ITGA3 ITGA4 ITGA5 ITGA6 ITGA7 ITGA8 ITGA9 ITGAD ITGAE ITGAL ITGAM ITGAV ITGAX ITGB1 ITGB2 ITGB3
ITGB4 ITGB5 ITGB6 ITGB7 ITGB8 LOC100996792 MAP2K1 MAP2K2 MAP2K3 MAP2K5 MAP2K6 MAPK1 MAPK10 MAPK12 MAPK4 MAPK6 MAPK7 MYLK2 PAK1 PAK2 PAK3 PAK4 PAK6 PDPK1 PIK3R2
PTK2 PXN RAC1 RAC2 RAC3 RAF1 RAP1A RAP1B RAPGEF1 RHO ROCK1 ROCK2 SELENOP SHC1 SHC3 SORBS1 SOS1 SRC TLN1 TNS1 VASP VAV2 VAV3 VCL ZYX

Gene set: Integrin-mediated Cell Adhesion(Homo sapiens)
Link: http://www.wikipathways.org/instance/WP185_r80036
